Organism: Rattus norvegicus
Source: Gene Ontology annotations
Aspect: biological process
Evidence codes: IBA biological aspect of ancestor; IEA electronic annotation; IMP mutant phenotype; ISO sequence orthology; ISS sequence or structural similarity

Genes annotated directly (7):
- Cfl1 (cofilin 1): involved in, IMP PMID:15252126
- Lima1 (LIM domain and actin binding 1): involved in, ISS; ISO
- Pik3ca (phosphatidylinositol-4,5-bisphosphate 3-kinase, catalytic subunit alpha): involved in, IEA; ISO
- Plekhh2 (pleckstrin homology, MyTH4 and FERM domain containing H2): involved in, IBA; IEA; ISO
- Shroom2 (shroom family member 2): acts upstream of or within, ISO
- Specc1l (sperm antigen with calponin homology and coiled-coil domains 1-like): acts upstream of or within, ISO
- Swap70 (switching B-cell complex subunit SWAP70): involved in, ISO

Further genes annotated to more specific terms (28):
Avil Rdx Lmod2 Vil1 Twf1 Capzb Capza3 Tmod3 Lmod1 Tmod2 Capza1 Twf2 Add1 Capg Lmod3 Flii Tpm1 Svil Capza2 Scin Eps8 Add3 Gsn Tmod1 4933400A11Rik
Tmod4 Vill Add2

GO term: negative regulation of actin filament depolymerization
Any process that stops, prevents, or reduces the frequency, rate or extent of actin depolymerization.
Identifier: GO:0030835
Synonyms: actin filament stabilization; down regulation of actin filament depolymerization; down-regulation of actin filament depolymerization; downregulation of actin filament depolymerization; negative regulation of actin depolymerization
Parent terms: is a regulation of actin filament depolymerization; is a negative regulation of cytoskeleton organization; is a negative regulation of protein depolymerization; is a negative regulation of supramolecular fiber organization
Regulates: negatively regulates actin filament depolymerization
Child terms with annotated genes: actin filament capping (28)
